Disease: renal hypomagnesemia 6
Species: Rattus norvegicus
Database: Rat Genome Database disease ontology annotations
Description: A hypomagnesemia characterized by autosomal dominant inheritance of severely lowered serum magnesium levels without other electrolyte disturbances or abnormalities in urinary magnesium excretion that has material basis in heterozygous mutation in the CNNM2 gene on chromosome 10q24.
Identifier: DOID:0060884
Synonyms: HOMG6
Parent terms: is a primary hypomagnesemia; is a renal tubular transport disease
Evidence codes: ISO sequence orthology

Genes annotated directly (1):
- Cnnm2 (cyclin and CBS domain divalent metal cation transport mediator 2): ISO from OMIM; ISO from ClinVar PMID:24699222
